Organism: Rattus norvegicus
Source: Alliance of Genome Resources disease annotations
Evidence codes: IEA electronic annotation

Associated genes (1):
- Tmprss15 (transmembrane serine protease 15): implicated via orthology, IEA based on TMPRSS15 (Hsa)

Disease: enterokinase deficiency
An intestinal disease characterized by early-onset failure to thrive, edema, hypoproteinemia, diarrhea and fat malabsorption that has material basis in homozygous or compound heterozygous mutation in the TMPRSS15 gene on chromosome 21q21.1.
Identifier: DOID:0111667
Synonyms: congenital enterokinase deficiency; congenital enteropathy due to enteropeptidase deficiency; deficiency of enteropeptidase; enteropeptidase deficiency; TMPRSS15-RELATED CONDITION; TMPRSS15-RELATED DISORDERS
Parent terms: is a autosomal recessive disease; is a intestinal disease; is a inherited metabolic disorder
